Organism: Homo sapiens
Source: miEAA, GO Annotations indirect mature

microRNAs (330):
hsa-let-7a-5p, hsa-miR-100-3p, hsa-miR-103a-2-5p, hsa-miR-103a-3p, hsa-miR-106a-5p, hsa-miR-107, hsa-miR-10a-5p, hsa-miR-1178-5p, hsa-miR-1183, hsa-miR-1207-5p, hsa-miR-1208, hsa-miR-122-5p, hsa-miR-1226-5p, hsa-miR-1227-5p, hsa-miR-1234-3p, hsa-miR-124-3p, hsa-miR-1250-3p, hsa-miR-125a-3p, hsa-miR-125a-5p, hsa-miR-125b-5p, hsa-miR-126-5p, hsa-miR-1267, hsa-miR-1271-5p, hsa-miR-1275, hsa-miR-1277-5p,
hsa-miR-128-1-5p, hsa-miR-128-2-5p, hsa-miR-128-3p, hsa-miR-129-5p, hsa-miR-1295b-3p, hsa-miR-1296-3p, hsa-miR-1299, hsa-miR-1304-5p, hsa-miR-1305, hsa-miR-1321, hsa-miR-1324, hsa-miR-141-3p, hsa-miR-143-3p, hsa-miR-145-5p, hsa-miR-146b-3p, hsa-miR-149-3p, hsa-miR-153-5p, hsa-miR-155-5p, hsa-miR-15a-5p, hsa-miR-15b-5p, hsa-miR-16-5p, hsa-miR-17-3p, hsa-miR-17-5p, hsa-miR-181a-2-3p, hsa-miR-181a-5p,
hsa-miR-181b-5p, hsa-miR-181c-5p, hsa-miR-181d-5p, hsa-miR-182-5p, hsa-miR-183-5p, hsa-miR-186-3p, hsa-miR-1910-3p, hsa-miR-1913, hsa-miR-193b-5p, hsa-miR-195-5p, hsa-miR-199a-3p, hsa-miR-19a-3p, hsa-miR-19b-3p, hsa-miR-200a-3p, hsa-miR-205-5p, hsa-miR-208a-5p, hsa-miR-208b-5p, hsa-miR-20a-5p, hsa-miR-21-5p, hsa-miR-210-5p, hsa-miR-214-3p, hsa-miR-215-3p, hsa-miR-216a-3p, hsa-miR-218-5p, hsa-miR-22-3p,
hsa-miR-2276-5p, hsa-miR-24-3p, hsa-miR-2682-3p, hsa-miR-2682-5p, hsa-miR-27a-3p, hsa-miR-27b-3p, hsa-miR-28-5p, hsa-miR-2861, hsa-miR-29a-3p, hsa-miR-29b-3p, hsa-miR-302a-5p, hsa-miR-3064-3p, hsa-miR-3074-5p, hsa-miR-30a-3p, hsa-miR-30a-5p, hsa-miR-30b-5p, hsa-miR-30c-5p, hsa-miR-30d-3p, hsa-miR-30d-5p, hsa-miR-30e-3p, hsa-miR-30e-5p, hsa-miR-3137, hsa-miR-3139, hsa-miR-3140-3p, hsa-miR-3148,
hsa-miR-3149, hsa-miR-3151-5p, hsa-miR-3152-5p, hsa-miR-3157-5p, hsa-miR-3164, hsa-miR-3166, hsa-miR-3173-5p, hsa-miR-3175, hsa-miR-3182, hsa-miR-3185, hsa-miR-324-3p, hsa-miR-335-3p, hsa-miR-335-5p, hsa-miR-346, hsa-miR-34a-5p, hsa-miR-34b-3p, hsa-miR-34b-5p, hsa-miR-3614-3p, hsa-miR-3619-5p, hsa-miR-3667-3p, hsa-miR-367-5p, hsa-miR-3671, hsa-miR-3672, hsa-miR-3681-3p, hsa-miR-3686,
hsa-miR-376a-5p, hsa-miR-382-5p, hsa-miR-3910, hsa-miR-3914, hsa-miR-3944-5p, hsa-miR-3977, hsa-miR-411-5p, hsa-miR-423-5p, hsa-miR-424-5p, hsa-miR-425-5p, hsa-miR-4252, hsa-miR-4270, hsa-miR-4279, hsa-miR-4287, hsa-miR-4294, hsa-miR-4297, hsa-miR-4317, hsa-miR-4423-5p, hsa-miR-4441, hsa-miR-4447, hsa-miR-4454, hsa-miR-4456, hsa-miR-4469, hsa-miR-4472, hsa-miR-4481,
hsa-miR-4482-3p, hsa-miR-4493, hsa-miR-449c-5p, hsa-miR-4504, hsa-miR-4512, hsa-miR-4524a-3p, hsa-miR-4524a-5p, hsa-miR-4524b-3p, hsa-miR-4524b-5p, hsa-miR-4525, hsa-miR-4635, hsa-miR-4665-5p, hsa-miR-4680-5p, hsa-miR-4685-3p, hsa-miR-4685-5p, hsa-miR-4709-3p, hsa-miR-4712-3p, hsa-miR-4715-3p, hsa-miR-4719, hsa-miR-4720-3p, hsa-miR-4723-5p, hsa-miR-4728-5p, hsa-miR-4735-5p, hsa-miR-4739, hsa-miR-4743-5p,
hsa-miR-4745-5p, hsa-miR-4749-3p, hsa-miR-4753-3p, hsa-miR-4756-5p, hsa-miR-4760-5p, hsa-miR-4762-5p, hsa-miR-4763-3p, hsa-miR-4768-5p, hsa-miR-4774-3p, hsa-miR-4775, hsa-miR-4782-5p, hsa-miR-4795-3p, hsa-miR-495-5p, hsa-miR-497-5p, hsa-miR-498-5p, hsa-miR-5010-5p, hsa-miR-503-5p, hsa-miR-506-3p, hsa-miR-513a-5p, hsa-miR-513b-5p, hsa-miR-516b-5p, hsa-miR-518a-5p, hsa-miR-5190, hsa-miR-527, hsa-miR-541-3p,
hsa-miR-545-3p, hsa-miR-548a-3p, hsa-miR-548an, hsa-miR-548ar-3p, hsa-miR-548at-5p, hsa-miR-548au-3p, hsa-miR-548av-3p, hsa-miR-548aw, hsa-miR-548az-3p, hsa-miR-548e-3p, hsa-miR-548e-5p, hsa-miR-548f-3p, hsa-miR-548g-3p, hsa-miR-5571-3p, hsa-miR-5581-5p, hsa-miR-5582-3p, hsa-miR-5587-5p, hsa-miR-5589-3p, hsa-miR-569, hsa-miR-5692b, hsa-miR-5692c, hsa-miR-5696, hsa-miR-5698, hsa-miR-5700, hsa-miR-5706,
hsa-miR-579-3p, hsa-miR-581, hsa-miR-585-5p, hsa-miR-586, hsa-miR-590-3p, hsa-miR-599, hsa-miR-605-3p, hsa-miR-607, hsa-miR-6077, hsa-miR-6081, hsa-miR-6083, hsa-miR-6126, hsa-miR-6134, hsa-miR-624-3p, hsa-miR-625-3p, hsa-miR-625-5p, hsa-miR-627-3p, hsa-miR-629-3p, hsa-miR-642a-5p, hsa-miR-643, hsa-miR-646, hsa-miR-6499-3p, hsa-miR-6501-5p, hsa-miR-6507-5p, hsa-miR-6510-5p,
hsa-miR-6511a-5p, hsa-miR-654-5p, hsa-miR-656-3p, hsa-miR-664b-3p, hsa-miR-668-3p, hsa-miR-6721-5p, hsa-miR-6731-5p, hsa-miR-6732-5p, hsa-miR-6734-3p, hsa-miR-6734-5p, hsa-miR-6742-5p, hsa-miR-6752-3p, hsa-miR-6754-5p, hsa-miR-6757-3p, hsa-miR-6759-3p, hsa-miR-6760-3p, hsa-miR-6760-5p, hsa-miR-6762-5p, hsa-miR-6769a-3p, hsa-miR-6769a-5p, hsa-miR-6769b-5p, hsa-miR-6773-3p, hsa-miR-6778-3p, hsa-miR-6781-3p, hsa-miR-6781-5p,
hsa-miR-6785-5p, hsa-miR-6791-3p, hsa-miR-6793-5p, hsa-miR-6798-5p, hsa-miR-6799-3p, hsa-miR-6804-5p, hsa-miR-6807-5p, hsa-miR-6808-5p, hsa-miR-6809-3p, hsa-miR-6820-3p, hsa-miR-6829-3p, hsa-miR-6831-3p, hsa-miR-6832-3p, hsa-miR-6832-5p, hsa-miR-6833-3p, hsa-miR-6834-5p, hsa-miR-6836-3p, hsa-miR-6837-5p, hsa-miR-6838-5p, hsa-miR-6845-5p, hsa-miR-6853-3p, hsa-miR-6864-3p, hsa-miR-6867-3p, hsa-miR-6868-3p, hsa-miR-6870-5p,
hsa-miR-6872-3p, hsa-miR-6877-5p, hsa-miR-6883-5p, hsa-miR-6888-5p, hsa-miR-6892-3p, hsa-miR-6893-5p, hsa-miR-708-5p, hsa-miR-7107-5p, hsa-miR-7111-5p, hsa-miR-7113-3p, hsa-miR-7113-5p, hsa-miR-7159-3p, hsa-miR-744-3p, hsa-miR-761, hsa-miR-764, hsa-miR-7852-3p, hsa-miR-7976, hsa-miR-8055, hsa-miR-8061, hsa-miR-8070, hsa-miR-8085, hsa-miR-874-3p, hsa-miR-875-5p, hsa-miR-892b, hsa-miR-922,
hsa-miR-92a-2-5p, hsa-miR-940, hsa-miR-9500, hsa-miR-96-5p, hsa-miR-98-5p

microRNA set: p38MAPK cascade (GO:0038066)
